# WAY-326396

Organism: Homo sapiens
Source: Probes & Drugs

Targets (5):
- CYP2C9 (cytochrome P450 family 2 subfamily C member 9): biochemical pActivity 5.45
- CYP2C19 (cytochrome P450 family 2 subfamily C member 19): biochemical pActivity 5.5
- NPSR1 (neuropeptide S receptor 1): biochemical pActivity 5.0
- ALDH1A1 (aldehyde dehydrogenase 1 family member A1): biochemical pActivity 5.95
- CYP3A4 (cytochrome P450 family 3 subfamily A member 4): biochemical pActivity 5.9
